Disease: Bardet-Biedl syndrome 10
Species: Mus musculus
Database: Rat Genome Database disease ontology annotations
Description: A Bardet-Biedl syndrome that has material basis in homozygous or compound heterozygous mutation in the BBS10 gene on chromosome 12q21.
Identifier: DOID:0110132
Synonyms: Bardet-Biedl syndrome type 10; BBS10; BBS10-related condition
Parent terms: is a Bardet-Biedl syndrome
Evidence codes: IAGP association of genotype and phenotype; ISO sequence orthology

Genes annotated directly (1):
- Bbs10 (Bardet-Biedl syndrome 10): IAGP from MouseDO; ISO from CTD; ISO from OMIM; 1 more
